Organism: Caenorhabditis elegans
Source: WormEnrichr library GO Biological Process GeneRIF Predicted zscore
Set type: genes predicted for the term from their co-expression with genes already linked to it

Genes (200):
aat-5, abts-3, acy-2, aex-3, aexr-3, amt-3, arcp-1, atln-2, bug-1, C03H5.6, cab-1, cah-6, camt-1, ccb-1, cccp-1, cdka-1, cest-19, cfi-1, cha-1, cho-1, ckr-1, ckr-2, cla-1, clh-2, clip-1,
cpna-4, cpna-5, cpx-2, D1005.6, daf-37, daf-5, dgk-1, dgk-3, dgk-5, DH11.5, dmsr-1, dmsr-8, dop-1, dop-2, dop-5, drn-1, dyn-1, eat-4, egl-10, egl-2, egl-21, egl-3, egl-8, F10E7.9, F19C6.3,
F20A1.4, F21D12.3, F25E5.16, F28E10.1, F32B5.7, F54C9.7, F54G2.1, fbxa-152, flp-1, fmil-1, frm-3, frm-8, frpr-9, gar-1, gar-2, gbb-1, gbb-2, glb-25, glc-3, glr-3, glt-4, gnrr-4, gpa-3, gpa-7, gpcp-1,
grk-2, H10E21.5, hif-1, ida-1, ilcr-1, inx-1, irld-2, jip-1, jnk-1, jph-1, K05F1.6, K09E9.4, kcc-2, kcnl-1, kin-1, klp-4, klu-2, kvs-3, lev-10, lfi-1, lgc-39, lgc-46, lgc-50, lgc-56, lge-1,
lin-14, madd-4, marc-5, max-1, mec-1, mfsd-6, mgl-2, mgl-3, mpz-1, nanp-1, nca-2, ncx-4, nep-11, nep-21, nep-26, nhr-157, nhr-6, npr-10, npr-2, npr-3, npr-7, nrsn-1, nrx-1, nssp-61, nssp-70,
olrn-1, pde-1, pde-3, pde-4, pdfr-1, pghm-1, pitp-1, plc-1, pll-1, prhg-1, ptl-1, ptp-3, qui-1, R10F2.5, rab-3, rbf-1, rga-6, rgs-6, rhgf-1, rimb-1, rpy-1, sad-1, scd-2, seb-3, shl-1,
sipa-1, slo-1, slo-2, snt-1, srsy-2, sta-1, sul-2, syd-1, T11F9.1, T12A7.2, T28D6.5, tag-180, tax-6, tba-5, tbc-16, tbc-8, tmc-1, tom-1, tpa-1, trk-1, trp-1, trp-2, twk-2, twk-39, tyra-3,
ubc-17, ubc-21, unc-1, unc-10, unc-103, unc-104, unc-13, unc-16, unc-2, unc-31, unc-36, unc-41, unc-7, unc-77, unc-79, unc-80, unc-9, VM106R.1, W05H12.1, xbx-5, Y53F4B.12, Y54G2A.26, ZC581.9, ZK265.7, ZK721.3

Set: vesicle docking (GO:0048278)
